Organism: Homo sapiens
Source: miEAA, miRTarBase mature

microRNAs (39):
- hsa-miR-3678-3p
- hsa-miR-486-3p
- hsa-miR-20b-3p
- hsa-miR-1537-5p
- hsa-miR-764
- hsa-miR-6836-5p
- hsa-miR-4260
- hsa-miR-365a-3p
- hsa-miR-5693
- hsa-miR-454-3p
- hsa-miR-1299
- hsa-miR-382-5p
- hsa-miR-301a-3p
- hsa-miR-6722-3p
- hsa-miR-378j
- hsa-miR-2467-3p
- hsa-miR-194-3p
- hsa-miR-3666
- hsa-miR-365b-3p
- hsa-miR-130a-3p
- hsa-miR-4259
- hsa-miR-4295
- hsa-miR-4718
- hsa-miR-495-5p
- hsa-miR-1227-5p
- hsa-miR-5094
- hsa-miR-5706
- hsa-miR-4782-5p
- hsa-miR-3613-5p
- hsa-miR-4671-3p
- hsa-miR-4999-5p
- hsa-miR-4431
- hsa-miR-6839-5p
- hsa-miR-130b-3p
- hsa-miR-6132
- hsa-miR-516b-5p
- hsa-miR-1909-3p
- hsa-miR-301b-3p
- hsa-miR-130b-5p

microRNA set: UBBP4
